Disease: acute myeloid leukemia
Species: Rattus norvegicus
Database: Alliance of Genome Resources disease annotations
Description: A myeloid leukemia that is characterized by the rapid growth of abnormal white blood cells that accumulate in the bone marrow and interfere with the production of normal blood cells.
Identifier: DOID:9119
Synonyms: acute myeloblastic leukaemia; acute myeloblastic leukemia; acute myeloblastic leukemias; Acute Myelocytic Leukemia; Acute Myelocytic Leukemias; acute myelogenous leukaemia
Parent terms: is a myeloid leukemia
Child terms with annotated genes: acute promyelocytic leukemia (18); childhood acute myeloid leukemia (1); acute erythroid leukemia (1); acute myelomonocytic leukemia (4); acute megakaryocytic leukemia (12); acute monocytic leukemia (1)
Evidence codes: IDA direct assay; IEA electronic annotation; IEP expression pattern

Associated genes (149):
- Abcc3 (ATP binding cassette subfamily C member 3): marker via orthology, IEA based on ABCC3 (Hsa)
- Abcg2 (ATP binding cassette subfamily G member 2): marker via orthology, IEA based on ABCG2 (Hsa)
- Abcg3 (ATP-binding cassette, subfamily G (WHITE), member 3): marker via orthology, IEA based on ABCG2 (Hsa)
- Abcg3l2 (ATP-binding cassette, subfamily G (WHITE), member 3-like 2): marker via orthology, IEA based on ABCG2 (Hsa)
- Abcg3l4 (ATP-binding cassette, subfamily G (WHITE), member 3-like 4): marker via orthology, IEA based on ABCG2 (Hsa)
- Abl1 (ABL proto-oncogene 1, non-receptor tyrosine kinase): implicated via orthology, IEA based on ABL1 (Hsa)
- Acsl6 (acyl-CoA synthetase long-chain family member 6): implicated via orthology, IEA based on ACSL6 (Hsa)
- Anapc2 (anaphase promoting complex subunit 2): marker via orthology, IEA based on ANAPC2 (Hsa)
- Arid4a (AT-rich interaction domain 4A): implicated via orthology, IEA based on Arid4a (Mmu)
- Asxl1 (ASXL transcriptional regulator 1): implicated via orthology, IEA based on ASXL1 (Hsa); IEA based on Asxl1 (Mmu)
- Bcl2 (BCL2, apoptosis regulator): implicated via orthology, IEA based on BCL2 (Hsa)
- Bcl2l1 (Bcl2-like 1): marker via orthology, IEA based on BCL2L1 (Hsa)
- Bcl2l10 (Bcl2-like 10): implicated via orthology, IEA based on BCL2L10 (Hsa)
- Bmi1 (BMI1 proto-oncogene, polycomb ring finger): implicated via orthology, IEA based on BMI1 (Hsa)
- Brd7 (bromodomain containing 7): implicated via orthology, IEA based on BRD7 (Hsa) | marker via orthology, IEA based on BRD7 (Hsa)
- Btg1 (BTG anti-proliferation factor 1): marker via orthology, IEA based on BTG1 (Hsa)
- Calr (calreticulin): marker via orthology, IEA based on CALR (Hsa)
- Cbl (Cbl proto-oncogene): implicated via orthology, IEA based on CBL (Hsa)
- Ccl12 (C-C motif chemokine ligand 12): marker via orthology, IEA based on CCL2 (Hsa)
- Ccl2 (C-C motif chemokine ligand 2): marker via orthology, IEA based on CCL2 (Hsa)
- Ccna1 (cyclin A1): marker via orthology, IEA based on CCNA1 (Hsa)
- Ccnd1 (cyclin D1): marker via orthology, IEA based on CCND1 (Hsa)
- Cd86 (CD86 molecule): marker via orthology, IEA based on CD86 (Hsa)
- Cdh1 (cadherin 1): implicated via orthology, IEA based on CDH1 (Hsa)
- Cdkn1b (cyclin-dependent kinase inhibitor 1B): implicated via orthology, IEA based on CDKN1B (Hsa)
- Cdkn2a (cyclin-dependent kinase inhibitor 2A): marker via orthology, IEA based on CDKN2A (Hsa) | implicated via orthology, IEA based on CDKN2A (Hsa)
- Cdkn2b (cyclin-dependent kinase inhibitor 2B): implicated via orthology, IEA based on CDKN2B (Hsa); IEA based on CDKN2A (Hsa), CDKN2B (Hsa) | marker via orthology, IEA based on CDKN2A (Hsa), CDKN2B (Hsa)
- Cebpa (CCAAT/enhancer binding protein alpha): implicated via orthology, IEA based on CEBPA (Hsa), Cebpa (Mmu)
- Cfhr1 (complement factor H-related 1): implicated via orthology, IEA based on CFHR1 (Hsa)
- Cflar (CASP8 and FADD-like apoptosis regulator): marker via orthology, IEA based on CFLAR (Hsa)
- Chi3l1 (chitinase 3 like 1): marker via orthology, IEA based on CHI3L1 (Hsa)
- Chic2 (cysteine-rich hydrophobic domain 2): implicated via orthology, IEA based on CHIC2 (Hsa)
- Crebbp (CREB binding lysine acetyltransferase): implicated via orthology, IEA based on CREBBP (Hsa), Crebbp (Mmu)
- Csf2 (colony stimulating factor 2): implicated via orthology, IEA based on CSF2 (Hsa)
- Csf3 (colony stimulating factor 3): implicated via orthology, IEA based on CSF3 (Hsa)
- Csf3r (colony stimulating factor 3 receptor): implicated via orthology, IEA based on CSF3R (Hsa)
- Ctla4 (cytotoxic T-lymphocyte-associated protein 4): implicated via orthology, IEA based on CTLA4 (Hsa)
- Cxcr4 (C-X-C motif chemokine receptor 4): implicated via orthology, IEA based on CXCR4 (Hsa) | marker via orthology, IEA based on CXCR4 (Hsa)
- Cyp1a1 (cytochrome P450, family 1, subfamily a, polypeptide 1): implicated via orthology, IEA based on CYP1A1 (Hsa)
- Cyp2b1 (cytochrome P450, family 2, subfamily b, polypeptide 1): implicated via orthology, IEA based on CYP2B6 (Hsa)
- Cyp2b12 (cytochrome P450, family 2, subfamily b, polypeptide 12): implicated via orthology, IEA based on CYP2B6 (Hsa)
- Cyp2b14 (cytochrome P450, family 2, subfamily b, polypeptide 14): implicated via orthology, IEA based on CYP2B6 (Hsa)
- Cyp2b15 (cytochrome P450, family 2, subfamily b, polypeptide 15): implicated via orthology, IEA based on CYP2B6 (Hsa)
- Cyp2b2 (cytochrome P450, family 2, subfamily b, polypeptide 2): implicated via orthology, IEA based on CYP2B6 (Hsa)
- Cyp2b21 (cytochrome P450, family 2, subfamily b, polypeptide 21): implicated via orthology, IEA based on CYP2B6 (Hsa)
- Cyp2b3 (cytochrome P450, family 2, subfamily b, polypeptide 3): implicated via orthology, IEA based on CYP2B6 (Hsa)
- Cyp2d2 (cytochrome P450, family 2, subfamily d, polypeptide 2): implicated via orthology, IEA based on CYP2D6 (Hsa)
- Cyp2d3 (cytochrome P450, family 2, subfamily d, polypeptide 3): implicated via orthology, IEA based on CYP2D6 (Hsa)
- Cyp2d4 (cytochrome P450, family 2, subfamily d, polypeptide 4): implicated via orthology, IEA based on CYP2D6 (Hsa)
- Cyp2d5 (cytochrome P450, family 2, subfamily d, polypeptide 5): implicated via orthology, IEA based on CYP2D6 (Hsa)
- Dlec1 (DLEC1 cilia and flagella associated protein): implicated via orthology, IEA based on DLEC1 (Hsa)
- Dnmt1 (DNA methyltransferase 1): marker via orthology, IEA based on DNMT1 (Hsa)
- Dnmt3a (DNA methyltransferase 3 alpha): implicated via orthology, IEA based on DNMT3A (Hsa)
- Dnmt3b (DNA methyltransferase 3 beta): marker via orthology, IEA based on DNMT3B (Hsa) | implicated via orthology, IEA based on DNMT3B (Hsa)
- Ephx1 (epoxide hydrolase 1): implicated via orthology, IEA based on EPHX1 (Hsa)
- Erbb3 (erb-b2 receptor tyrosine kinase 3): implicated via orthology, IEA based on ERBB3 (Hsa)
- Ercc1 (ERCC excision repair 1, endonuclease non-catalytic subunit): implicated via orthology, IEA based on ERCC1 (Hsa)
- Ercc2 (ERCC excision repair 2, TFIIH core complex helicase subunit): implicated via orthology, IEA based on ERCC2 (Hsa)
- Erg (ETS transcription factor ERG): implicated via orthology, IEA based on ERG (Hsa)
- Etv6 (ETS variant transcription factor 6): implicated via orthology, IEA based on ETV6 (Hsa)
- Ezh2 (enhancer of zeste 2 polycomb repressive complex 2 subunit): marker via orthology, IEA based on EZH2 (Hsa) | implicated via orthology, IEA based on EZH2 (Hsa)
- F3 (coagulation factor III, tissue factor): marker via orthology, IEA based on F3 (Hsa)
- Fadd (Fas associated via death domain): marker via orthology, IEA based on FADD (Hsa)
- Fanca (FA complementation group A): implicated via orthology, IEA based on FANCA (Hsa)
- Fancc (FA complementation group C): implicated via orthology, IEA based on FANCC (Hsa)
- Fas (Fas cell surface death receptor): marker via orthology, IEA based on FAS (Hsa) | implicated via orthology, IEA based on FAS (Hsa)
- Fermt2 (FERM domain containing kindlin 2): marker via orthology, IEA based on FERMT2 (Hsa)
- Fermt3 (FERM domain containing kindlin 3): marker via orthology, IEA based on FERMT3 (Hsa)
- Fgfr1 (Fibroblast growth factor receptor 1): implicated via orthology, IEA based on FGFR1 (Hsa)
- Flt3 (Fms related receptor tyrosine kinase 3): implicated via orthology, IEA based on FLT3 (Hsa), Flt3 (Mmu); IEA based on FLT3 (Hsa) | marker via orthology, IEA based on FLT3 (Hsa)
- Gata1 (GATA binding protein 1): marker via orthology, IEA based on GATA1 (Hsa)
- Gata2 (GATA binding protein 2): marker via orthology, IEA based on GATA2 (Hsa) | implicated via orthology, IEA based on GATA2 (Hsa)
- Gfi1 (growth factor independent 1 transcriptional repressor): implicated via orthology, IEA based on GFI1 (Hsa)
- Gfi1b (growth factor independent 1B transcriptional repressor): marker via orthology, IEA based on GFI1B (Hsa)
- Gpi (glucose-6-phosphate isomerase): marker via orthology, IEA based on GPI (Hsa)
- Gpx1 (glutathione peroxidase 1): implicated via orthology, IEA based on GPX1 (Hsa)
- Gsr (glutathione-disulfide reductase): marker via orthology, IEA based on GSR (Hsa)
- Gstm1 (glutathione S-transferase mu 1): implicated via orthology, IEA based on GSTM1 (Hsa)
- Gstm2 (glutathione S-transferase mu 2): implicated via orthology, IEA based on GSTM1 (Hsa)
- Gstp1 (glutathione S-transferase pi 1): implicated via orthology, IEA based on GSTP1 (Hsa)
- Gstt1 (glutathione S-transferase theta 1): implicated via orthology, IEA based on GSTT1 (Hsa)
- Hmox1 (heme oxygenase 1): marker, IEP PMID:19268504
- Hoxa9 (homeobox A9): implicated via orthology, IEA based on HOXA9 (Hsa)
- Idh1 (isocitrate dehydrogenase (NADP(+)) 1): implicated via orthology, IEA based on IDH1 (Hsa)
- Idh2 (isocitrate dehydrogenase (NADP(+)) 2): implicated via orthology, IEA based on IDH2 (Hsa)
- Il10 (interleukin 10): marker via orthology, IEA based on IL10 (Hsa)
- Il1a (interleukin 1 alpha): implicated via orthology, IEA based on IL1A (Hsa)
- Il6 (interleukin 6): marker via orthology, IEA based on IL6 (Hsa) | implicated via orthology, IEA based on IL6 (Hsa)
- Itgav (integrin subunit alpha V): implicated via orthology, IEA based on ITGAV (Hsa)
- Itgb3 (integrin subunit beta 3): implicated via orthology, IEA based on ITGB3 (Hsa)
- Jak2 (Janus kinase 2): implicated via orthology, IEA based on JAK2 (Hsa)
- Kat6a (lysine acetyltransferase 6A): implicated via orthology, IEA based on KAT6A (Hsa)
- Kit (KIT proto-oncogene receptor tyrosine kinase): implicated via orthology, IEA based on KIT (Hsa)
- Klf1 (KLF transcription factor 1): marker via orthology, IEA based on KLF1 (Hsa)
- Kmt2a (lysine methyltransferase 2A): implicated via orthology, IEA based on KMT2A (Hsa), Kmt2a (Mmu)
- Kras (KRAS proto-oncogene, GTPase): implicated via orthology, IEA based on KRAS (Hsa), Kras (Mmu)
- LOC103691092 (cytochrome P450 2B9-like): implicated via orthology, IEA based on CYP2B6 (Hsa)
- Lpp (LIM domain containing preferred translocation partner in lipoma): implicated via orthology, IEA based on LPP (Hsa)
- Mdm2 (MDM2 proto-oncogene): marker via orthology, IEA based on MDM2 (Hsa)
- Mefv (MEFV innate immunity regulator, pyrin): implicated via orthology, IEA based on MEFV (Hsa)
- Mir155 (microRNA 155): marker via orthology, IEA based on MIR155 (Hsa)
- Mllt10 (MLLT10, histone lysine methyltransferase DOT1L cofactor): implicated via orthology, IEA based on MLLT10 (Hsa)
- Mthfr (methylenetetrahydrofolate reductase): implicated via orthology, IEA based on MTHFR (Hsa)
- Mtrr (5-methyltetrahydrofolate-homocysteine methyltransferase reductase): implicated via orthology, IEA based on MTRR (Hsa)
- Mybl2 (MYB proto-oncogene like 2): implicated via orthology, IEA based on Mybl2 (Mmu)
- Nat1 (N-acetyltransferase 1): implicated via orthology, IEA based on NAT2 (Hsa)
- Nat2 (N-acetyltransferase 2): implicated via orthology, IEA based on NAT2 (Hsa)
- Nat3 (N-acetyltransferase 3): implicated via orthology, IEA based on NAT2 (Hsa)
- Ncoa2 (nuclear receptor coactivator 2): implicated via orthology, IEA based on NCOA2 (Hsa)
- Nf1 (neurofibromin 1): marker via orthology, IEA based on NF1 (Hsa) | implicated via orthology, IEA based on NF1 (Hsa)
- Nos3 (nitric oxide synthase 3): implicated via orthology, IEA based on NOS3 (Hsa)
- Npm1 (nucleophosmin 1): implicated via orthology, IEA based on NPM1 (Hsa), Npm1 (Mmu); IEA based on NPM1 (Hsa)
- Nqo1 (NAD(P)H quinone dehydrogenase 1): implicated via orthology, IEA based on NQO1 (Hsa)
- Nras (NRAS proto-oncogene, GTPase): implicated via orthology, IEA based on NRAS (Hsa)
- Nsd1 (nuclear receptor binding SET domain protein 1): implicated via orthology, IEA based on NSD1 (Hsa)
- Nup214 (nucleoporin 214): implicated via orthology, IEA based on NUP214 (Hsa)
- Nup98 (nucleoporin 98 and 96 precursor): implicated via orthology, IEA based on NUP145 (Sce)
- Phf6 (PHD finger protein 6): implicated via orthology, IEA based on PHF6 (Hsa)
- Picalm (phosphatidylinositol binding clathrin assembly protein): implicated via orthology, IEA based on PICALM (Hsa)
- Plcb1 (phospholipase C beta 1): marker via orthology, IEA based on PLCB1 (Hsa)
- Pramef12 (PRAME family member 12): marker via orthology, IEA based on PRAME (Hsa)
- Pramex1 (PRAME like, X-linked 1): marker via orthology, IEA based on PRAME (Hsa)
- Prpf8 (pre-mRNA processing factor 8): implicated via orthology, IEA based on PRP8 (Sce)
- RT1-B (RT1 class II, locus B): implicated via orthology, IEA based on HLA-DQB1 (Hsa)
- RT1-Bb (RT1 class II, locus Bb): implicated via orthology, IEA based on HLA-DQB1 (Hsa)
- Runx1 (RUNX family transcription factor 1): implicated via orthology, IEA based on RUNX1 (Hsa)
- Sall4 (spalt-like transcription factor 4): implicated via orthology, IEA based on SALL4 (Hsa)
- Samhd1 (SAM and HD domain containing deoxynucleoside triphosphate triphosphohydrolase 1): implicated via orthology, IEA based on SAMHD1 (Hsa)
- Sf3b1 (splicing factor 3b, subunit 1): implicated via orthology, IEA based on HSH155 (Sce)
- Sh3gl1 (SH3 domain containing GRB2 like 1, endophilin A2): implicated via orthology, IEA based on SH3GL1 (Hsa)
- Socs1 (suppressor of cytokine signaling 1): implicated via orthology, IEA based on SOCS1 (Hsa)
- Sod2 (superoxide dismutase 2): marker via orthology, IEA based on SOD2 (Hsa) | implicated via orthology, IEA based on SOD2 (Hsa)
- Spi1 (Spi-1 proto-oncogene): implicated via orthology, IEA based on Spi1 (Mmu)
- Srsf2 (serine and arginine rich splicing factor 2): implicated via orthology, IEA based on SRSF2 (Hsa)
- Srsf4 (serine and arginine rich splicing factor 4): marker via orthology, IEA based on SRSF4 (Hsa)
- Tcn2 (transcobalamin 2): marker via orthology, IEA based on TCN2 (Hsa)
- Tert (telomerase reverse transcriptase): implicated via orthology, IEA based on TERT (Hsa) | marker via orthology, IEA based on TERT (Hsa)
- Tet2 (tet methylcytosine dioxygenase 2): implicated via orthology, IEA based on TET2 (Hsa), Tet2 (Mmu) | marker via orthology, IEA based on TET2 (Hsa)
- Tfpi2 (tissue factor pathway inhibitor 2): implicated via orthology, IEA based on TFPI2 (Hsa)
- Tfr2 (transferrin receptor 2): marker via orthology, IEA based on TFR2 (Hsa)
- Tnfsf9 (TNF superfamily member 9): marker via orthology, IEA based on TNFSF9 (Hsa)
- Top2a (DNA topoisomerase II alpha): implicated via orthology, IEA based on TOP2 (Sce)
- Top2b (DNA topoisomerase II beta): implicated via orthology, IEA based on TOP2 (Sce)
- Tp53 (tumor protein p53): implicated via orthology, IEA based on TP53 (Hsa)
- Tyms (thymidylate synthetase): implicated via orthology, IEA based on TYMS (Hsa)
- Vegfa (vascular endothelial growth factor A): implicated via orthology, IEA based on VEGFA (Hsa)
- Zfp91 (zinc finger protein 91): implicated, IDA PMID:12738986
- Zrsr2 (zinc finger (CCCH type), RNA binding motif and serine/arginine rich 2): implicated via orthology, IEA based on ZRSR2 (Hsa)
- Zrsr2-ps1 (zinc finger (CCCH type), RNA binding motif and serine/arginine rich 2, pseudogene 1): implicated via orthology, IEA based on ZRSR2 (Hsa)

Further genes annotated to more specific terms (20):
- Arhgap26 (Rho GTPase activating protein 26)
- Cbfb (core-binding factor subunit beta)
- Gmps (guanosine monophosphate synthase)
- Ier2 (immediate early response 2)
- Jak3 (Janus kinase 3)
- Kmt2e (lysine methyltransferase 2E)
- Meis1 (Meis homeobox 1)
- Meis2 (Meis homeobox 2)
- Meis3 (Meis homeobox 3)
- Mrtfa (myocardin related transcription factor A)
- Myc (MYC proto-oncogene, bHLH transcription factor)
- Ncam1 (neural cell adhesion molecule 1)
- Plat (plasminogen activator, tissue type)
- Pml (PML nuclear body scaffold)
- Rara (retinoic acid receptor, alpha)
- Senp7 (SUMO specific peptidase 7)
- Sncb (synuclein, beta)
- Tgif1 (TGFB-induced factor homeobox 1)
- Tgif2 (TGFB-induced factor homeobox 2)
- Zbtb16 (zinc finger and BTB domain containing 16)
